# Chd7

Organism: Mus musculus
Source: miEAA, NPInter mature

microRNAs (11):
mmu-miR-1192 mmu-miR-155-5p mmu-miR-1961 mmu-miR-30a-3p mmu-miR-30b-3p mmu-miR-30c-2-3p mmu-miR-30d-5p mmu-miR-30e-3p mmu-miR-384-3p mmu-miR-495-3p mmu-miR-98-5p
